polycystic liver disease 1
Rattus norvegicus, Alliance of Genome Resources disease annotations

A polycystic disease characterized by the presence of multiple liver cysts of biliary epithelial origin that has material basis in heterozygous mutation in the PRKCSH gene on chromosome 19p13.

Identifier: DOID:0060980
Synonyms: Isolated autosomal dominant polycystic liver disease; Isolated polycystic liver disease; PCLD1; polycystic liver disease 1 with or without kidney cysts; PRKCSH-RELATED CONDITION
Parent terms: is a polycystic liver disease
Evidence codes: IAGP association of genotype and phenotype; IEA electronic annotation; IEP expression pattern; IMP mutant phenotype

Associated genes (3):
- Hdac6 (histone deacetylase 6): marker, IEP PMID:24434010 | marker via orthology, IEA based on HDAC6 (Hsa) | implicated, IMP PMID:24434010
- Lrp5 (LDL receptor related protein 5): implicated via orthology, IEA based on LRP5 (Hsa) | implicated, IAGP PMID:24706814
- Prkcsh (PRKCSH beta subunit of glucosidase II): implicated via orthology, IEA based on PRKCSH (Hsa)
